MYLIP
Homo sapiens, miEAA, miRTarBase mature

microRNAs (113):
- hsa-miR-3910
- hsa-miR-340-5p
- hsa-miR-186-5p
- hsa-miR-6889-3p
- hsa-miR-4295
- hsa-miR-382-3p
- hsa-miR-548l
- hsa-miR-329-5p
- hsa-miR-548ah-5p
- hsa-miR-548t-5p
- hsa-miR-3974
- hsa-miR-4796-3p
- hsa-miR-4698
- hsa-miR-1264
- hsa-miR-542-3p
- hsa-miR-500a-3p
- hsa-miR-365a-3p
- hsa-miR-654-3p
- hsa-miR-545-5p
- hsa-miR-4671-3p
- hsa-miR-374a-5p
- hsa-miR-3609
- hsa-miR-510-5p
- hsa-miR-106b-5p
- hsa-miR-363-3p
- hsa-miR-519d-3p
- hsa-miR-369-3p
- hsa-miR-802
- hsa-miR-93-5p
- hsa-miR-4280
- hsa-miR-548az-5p
- hsa-miR-25-3p
- hsa-miR-208a-5p
- hsa-miR-4645-3p
- hsa-miR-130a-3p
- hsa-miR-2115-5p
- hsa-miR-187-5p
- hsa-miR-4748
- hsa-miR-889-3p
- hsa-miR-301a-3p
- hsa-miR-6507-3p
- hsa-miR-454-3p
- hsa-miR-1250-3p
- hsa-miR-3143
- hsa-miR-6875-3p
- hsa-miR-455-5p
- hsa-miR-30d-5p
- hsa-miR-5692c
- hsa-miR-19b-3p
- hsa-miR-4797-3p
- hsa-miR-3658
- hsa-miR-221-3p
- hsa-miR-32-5p
- hsa-miR-30e-5p
- hsa-miR-92b-3p
- hsa-miR-216a-5p
- hsa-miR-30c-5p
- hsa-miR-514b-3p
- hsa-miR-4797-5p
- hsa-miR-649
- hsa-miR-130b-3p
- hsa-miR-3146
- hsa-miR-5008-3p
- hsa-miR-5692b
- hsa-miR-302c-5p
- hsa-miR-548v
- hsa-miR-20a-5p
- hsa-miR-4517
- hsa-miR-224-5p
- hsa-miR-4659b-3p
- hsa-miR-512-5p
- hsa-miR-3163
- hsa-miR-6778-5p
- hsa-miR-124-3p
- hsa-miR-4264
- hsa-miR-4724-3p
- hsa-miR-153-5p
- hsa-miR-548n
- hsa-miR-92a-3p
- hsa-miR-6737-3p
- hsa-miR-20b-5p
- hsa-miR-552-5p
- hsa-miR-222-3p
- hsa-miR-3148
- hsa-miR-6124
- hsa-miR-570-3p
- hsa-miR-7157-3p
- hsa-miR-301b-3p
- hsa-miR-30b-5p
- hsa-miR-208b-5p
- hsa-miR-30a-5p
- hsa-miR-4795-3p
- hsa-miR-4659a-3p
- hsa-miR-3152-3p
- hsa-miR-3666
- hsa-miR-514a-3p
- hsa-miR-143-5p
- hsa-miR-526b-3p
- hsa-miR-17-5p
- hsa-miR-3714
- hsa-miR-5583-3p
- hsa-miR-374b-5p
- hsa-miR-1233-5p
- hsa-miR-367-3p
- hsa-miR-1287-3p
- hsa-miR-4464
- hsa-miR-633
- hsa-miR-5590-5p
- hsa-miR-106a-5p
- hsa-miR-1227-3p
- hsa-miR-323a-3p
- hsa-miR-365b-3p
- hsa-miR-506-3p
